# FOXR1 (forkhead box R1)

Organism: Homo sapiens
Source: ChEA3 tissue library, hematopoietic
Content: genes co-expressed with the factor in samples of this tissue

Co-expressed genes (300):
RPS27, OR4G11P, CT47A10, CT47A2, CT47A3, CT47A4, CT47A5, CT47A8, CT47A9, NDUFC2-KCTD14, CTD-2269E23.4, IMPDH1P4, COX5B, STRA13, RPL35, RP11-977G19.10, FAU, RPS15, RP11-309L24.6, OR4G1P, UQCRQ, MIF, CHCHD2, MAGEA3, UQCR10,
CATSPERZ, RPS26, MAGEA9, RPS21, PAGE1, VCX, FOXD3, RPL36, GAGE1, RP4-613B23.5, GAGE12J, RPS19, RPL31, ANAPC11, SLC25A6, COX8A, CTD-2134P3.2, MAGEB1, LSM7, SERF2, ROMO1, TIMM13, RPS14, RPLP1, NDUFA13,
LINC01556, COX6B1, EEF1D, APRT, PAGE5, RPL32, RPS29, TMA7, SNCG, TOMM5, COPE, NDUFB11, RPL18A, ATP5MGP6, PRMT1, RPL38, RP11-555K2.1, ATP5MG, ATP5MC2, MDH2, RPL27, UBL5, RPLP2, GBX2, SLC25A24P1,
NDUFB7, MAGEB2, SNRPG, FAM178B, NHP2, LGALS9, MAGEB16, H2AZ1, POLR2E, AP000705.6, SLIRP, DNPH1, DRAP1, PPDPFL, COX6A1, BANF1, TMEM247, ATP5MF, UQCR11, COXFA4, PMVK, ADRM1, MRPL41, PRSS57, SELENOH,
COX7A2, XAGE1A, AAMP, ATP5PF, NDUFAB1, AC012314.1, AC012314.2, AC012314.3, AC012314.4, AC012314.5, AC012314.6, RPL39, COX7C, PYCR2, XAGE3, FTL, SEM1, ELOB, HBG1, NME2, RPS13, NFE2, ATP5F1E, RPL18, STAR,
RP11-554D14.2, IGLL1, CSAG1, TRMT112, PRSS21, MRPL38, RP11-408A13.2, XAGE1B, LSM4, LMAN2, RAP2CP1, AC009133.22, FMR1NB, PES1, SNRPD2, ECH1, TUFM, HINT1, SF3B4, PRPF31, TRMT1, RP13-16H11.9, PHPT1, SPIC, AC004556.1,
SNRPA, CIRBP, MT1JP, PDCD5, RPL36A, RPL23A, UQCRC1, COMT, KRTAP9-4, PHB1, ATP5ME, PSMB10, DSCR8, BOLA3, PEBP1, KB-226F1.5, CFAP95, RPL24, FARSA, HBQ1, RPS27A, VAMP8, ATP6V1F, HMGN1P16, RP11-265D19.8,
GSTP1, RPL23AP45, TMEM258, ATP5MC1, RPA3, MAGEA1, URM1, RPS16, CNPY3, PPP1CA, HBBP1, NDUFB6, NACA, GTF2H4, RPL28, MRPL18, FABP3, OR8A3P, MRPS24, ATP5MC3, RPS28, RNF167, DDX39BP1, HLA-Z, EIF4EBP1,
RPS25, GET3, TUFMP1, RPP21, TRAPPC1, CYP1D1P, CTD-2535L24.2, BTF3, DDOST, CPA5, ATP5PO, HBG2, TK1, SLC29A1, PSMA7, PES1P1, TNNI3, TRBV5-7, PRDX5, TXN, NDUFS8, RAC2, UBXN1, TAL2, RBM48P1,
SNRPB, SELENOP, SF3B5, HNRNPLP2, BCL2L12, NDUFS6, RANBP1, RPL37A, CCL26, AP2M1, BCAP31, NAA38, PRSS46P, AURKAIP1, COX4I1, TRAPPC3, KRT18P12, CIAO2A, ISYNA1, CKS1B, POLR2L, NDUFB2, MRPL57, CUTA, PRR13,
NOSIP, LAMTOR1, LYPLA2, COX6C, MRM1, CTC-490E21.13, UQCRH, CISD1, SPNS3, RP11-191A15.1, C19orf53, ISOC2, RPL34, RPL22, MFNG, PCLAF, EDF1, RPL10A, S100A1, CU104787.1, MRPL24, RPL27A, PQBP1, IGLV3-17, RPL29,
SSNA1, QTRT1, DDX39A, PPP2R1A, BAK1, RP11-215A19.2, AP2S1, ELOVL1, CST9, RPS12, RUVBL2, DOLPP1, IFITM1, MCRS1, AP000344.4, POP7, MAGEA6, SDHAF3, NMU, DOK1, IGHV1OR16-4, CEND1P1, RPL13A, GPS1, CHID1
